MRF binding (GO:0043426)
Mus musculus, miEAA, GO Annotations indirect mature

microRNAs (5):
- mmu-miR-124-3p
- mmu-miR-141-3p
- mmu-miR-145a-5p
- mmu-miR-181a-5p
- mmu-miR-425-5p
